# SYT7

Organism: Homo sapiens
Source: miEAA, miRTarBase mature

microRNAs (78):
hsa-miR-1207-5p, hsa-miR-1266-3p, hsa-miR-139-3p, hsa-miR-143-3p, hsa-miR-185-5p, hsa-miR-2355-5p, hsa-miR-3074-5p, hsa-miR-3130-3p, hsa-miR-3150b-3p, hsa-miR-3154, hsa-miR-3179, hsa-miR-3202, hsa-miR-3915, hsa-miR-3928-3p, hsa-miR-4258, hsa-miR-4270, hsa-miR-4306, hsa-miR-4307, hsa-miR-4328, hsa-miR-4434, hsa-miR-4436b-3p, hsa-miR-4441, hsa-miR-4476, hsa-miR-4514, hsa-miR-4516,
hsa-miR-4525, hsa-miR-455-3p, hsa-miR-4632-5p, hsa-miR-4644, hsa-miR-4655-5p, hsa-miR-4659a-3p, hsa-miR-4659b-3p, hsa-miR-4692, hsa-miR-4707-3p, hsa-miR-4707-5p, hsa-miR-4742-5p, hsa-miR-4763-3p, hsa-miR-4770, hsa-miR-4784, hsa-miR-4793-3p, hsa-miR-4798-5p, hsa-miR-483-5p, hsa-miR-5010-5p, hsa-miR-5587-3p, hsa-miR-5703, hsa-miR-583, hsa-miR-6088, hsa-miR-614, hsa-miR-6516-5p, hsa-miR-6721-5p,
hsa-miR-6731-5p, hsa-miR-6735-5p, hsa-miR-6743-3p, hsa-miR-6754-5p, hsa-miR-6760-5p, hsa-miR-6763-3p, hsa-miR-6770-5p, hsa-miR-6778-3p, hsa-miR-6795-3p, hsa-miR-6795-5p, hsa-miR-6808-5p, hsa-miR-6825-5p, hsa-miR-6826-3p, hsa-miR-6841-3p, hsa-miR-6875-3p, hsa-miR-6876-5p, hsa-miR-6878-5p, hsa-miR-6879-5p, hsa-miR-6887-3p, hsa-miR-6887-5p, hsa-miR-6893-5p, hsa-miR-7106-5p, hsa-miR-7109-5p, hsa-miR-7152-5p, hsa-miR-765,
hsa-miR-7843-5p, hsa-miR-8085, hsa-miR-940
